Organism: Homo sapiens
Source: Harmonizome dataset DISEASES Text-mining Gene-Disease Association Evidence Scores
Set type: disease
Association: gene-disease associations from automated text-mining of biomedical literature
Measurement: association by text-mining

Genes (13):
- ABCB7 (ATP binding cassette subfamily B member 7)
- HSCB (HscB mitochondrial iron-sulfur cluster cochaperone)
- FXN (frataxin)
- ACO1 (aconitase 1)
- ALAS1 (5'-aminolevulinate synthase 1)
- TTPA (alpha tocopherol transfer protein)
- ACO2 (aconitase 2)
- PGK1 (phosphoglycerate kinase 1)
- CS (citrate synthase)
- RARS1 (arginyl-tRNA synthetase 1)
- FTH1 (ferritin heavy chain 1)
- FTL (ferritin light chain)
- CDSN (corneodesmosin)

Set: x-linked sideroblastic anemia with ataxia
OMIM mapping confirmed by DO. [SN]. (Human Disease Ontology, DOID_0050554)
